Hyperkinesis
Rattus norvegicus, Rat Genome Database disease ontology annotations

Excessive movement of muscles of the body as a whole, which may be associated with organic or psychological disorders.

Identifier: DOID:9002362
Synonyms: Generalized Hyperkinesia; Generalized Hyperkinesias; Hyperkinesia; Hyperkinetic Movement; Hyperkinetic Movements; Motor Hyperactivity
Parent terms: is a Dyskinesias
Child terms with annotated genes: NEURODEVELOPMENTAL DISORDER WITH HYPERKINETIC MOVEMENTS AND DYSKINESIA (1); Neurodevelopmental Disorder with Impaired Speech and Hyperkinetic Movements (1); NEURODEVELOPMENTAL DISORDER WITH HYPERKINETIC MOVEMENTS, SEIZURES, AND STRUCTURAL BRAIN ABNORMALITIES (1); Infantile-Onset Limb and Orofacial Dyskinesia (1)
Evidence codes: HEP high-throughput expression pattern; IMP mutant phenotype; ISO sequence orthology

Genes annotated directly (55):
- Gabbr1 (gamma-aminobutyric acid type B receptor subunit 1): ISO from CTD PMID:16990508
- Th (tyrosine hydroxylase): ISO from CTD PMID:9822156
- Afg3l2 (AFG3 like matrix AAA peptidase subunit 2): ISO from ClinVar PMID:25741868
- Ctnnb1 (catenin beta 1): ISO from ClinVar PMID:25741868
- Drd3 (dopamine receptor D3): ISO from CTD PMID:16026479
- Htr7 (5-hydroxytryptamine receptor 7): ISO PMID:18332680
- Nus1 (NUS1 dehydrodolichyl diphosphate synthase subunit): ISO from ClinVar PMID:25741868
- Ntrk2 (neurotrophic receptor tyrosine kinase 2): ISO from CTD PMID:20826313
- Ndst1 (N-deacetylase and N-sulfotransferase 1): ISO from ClinVar PMID:25741868
- Gria1 (glutamate ionotropic receptor AMPA type subunit 1): ISO from CTD PMID:18171924
- Rhobtb2 (Rho-related BTB domain containing 2): ISO from ClinVar PMID:18835386
- Drd4 (dopamine receptor D4): HEP PMID:12459514 | ameliorates, IMP PMID:11967637
- Npy (neuropeptide Y): ISO from CTD PMID:19063928
- Slc6a3 (solute carrier family 6 member 3): ISO from CTD PMID:18347339
- Irf2bpl (interferon regulatory factor 2 binding protein-like): ISO from ClinVar PMID:25741868
- Fos (Fos proto-oncogene, AP-1 transcription factor subunit): ISO from CTD PMID:18355967
- Scaf4 (SR-related CTD-associated factor 4): ISO from ClinVar PMID:25741868
- Scn2a (sodium voltage-gated channel alpha subunit 2): ISO from ClinVar PMID:25741868
- Ptch1 (patched 1): ISO from ClinVar PMID:25741868
- Cck (cholecystokinin): ISO from CTD PMID:3561887
- Cp (ceruloplasmin): ISO from ClinVar PMID:16629161
- Ngly1 (N-glycanase 1): ISO from ClinVar PMID:16199547
- Adcy5 (adenylate cyclase 5): ISO from ClinVar PMID:11310626
- Sbds (Sbds, ribosome maturation factor): ISO from ClinVar PMID:12496757
- Sncg (synuclein, gamma): ISO from CTD PMID:18588534
- Htr2a (5-hydroxytryptamine receptor 2A): ISO from CTD PMID:16300424
- Bche (butyrylcholinesterase): ISO from CTD PMID:12019200
- Calca (calcitonin-related polypeptide alpha): ISO from CTD PMID:6293644
- Tbc1d30 (TBC1 domain family, member 30): ISO from ClinVar PMID:25741868
- Kcnma1 (potassium calcium-activated channel subfamily M alpha 1): ISO from ClinVar PMID:25741868
- Nps (neuropeptide S): ISO from CTD PMID:19339610
- Nppc (natriuretic peptide C): ISO from CTD PMID:11860464
- Tpp1 (tripeptidyl peptidase 1): ISO from ClinVar PMID:25741868
- Adcy1 (adenylate cyclase 1): ISO from CTD PMID:16914643
- Il2 (interleukin 2): ISO from CTD PMID:8241462
- Htr2c (5-hydroxytryptamine receptor 2C): ISO from CTD PMID:19347958
- Atp1a3 (ATPase Na+/K+ transporting subunit alpha 3): ISO from ClinVar PMID:24468074
- Smarca4 (SWI/SNF related BAF chromatin remodeling complex subunit ATPase 4): ISO from ClinVar PMID:25741868
- Crhr1 (corticotropin releasing hormone receptor 1): ISO from CTD PMID:19339610
- Disc1 (DISC1 scaffold protein): ISO from CTD PMID:26754951
- Dnah7 (dynein, axonemal, heavy chain 7): ISO from ClinVar PMID:25741868
- Nts (neurotensin): ISO from CTD PMID:3748325
- Map6 (microtubule-associated protein 6): ISO from CTD PMID:16046005
- Med27 (mediator complex subunit 27): ISO from ClinVar PMID:25741868
- Ngf (nerve growth factor): ISO from CTD PMID:1661212
- Git1 (GIT ArfGAP 1): ISO from CTD PMID:21499268
- Cntnap2 (contactin associated protein 2): ISO from CTD PMID:21962519
- Drd1 (dopamine receptor D1): ISO from CTD PMID:24418703
- Drd2 (dopamine receptor D2): ISO from CTD PMID:1975278
- Gcg (glucagon): ISO from CTD PMID:9798264
- Adcy8 (adenylate cyclase 8): ISO from CTD PMID:16914643
- Adora2a (adenosine A2a receptor): ISO from CTD PMID:15187444
- Kif4a (kinesin family member 4A): ISO from ClinVar PMID:24812067
- Gria2 (glutamate ionotropic receptor AMPA type subunit 2): ISO from CTD PMID:18171924
- Oxt (oxytocin/neurophysin I prepropeptide): ISO from CTD PMID:18092152

Further genes annotated to more specific terms (3):
Pde10a Pi4k2a Zfp142
